Organism: Mus musculus
Source: Mouse Genome Informatics, Mammalian Phenotype annotations of single-gene genotypes

Genes whose perturbation gives this phenotype (24):
- Baiap2l2 (BAI1-associated protein 2-like 2): Baiap2l2<tm1b(EUCOMM)Hmgu>/Baiap2l2<tm1b(EUCOMM)Hmgu> PMID:33151556; Baiap2l2<em1Pgg>/Baiap2l2<em1Pgg> PMID:33151556
- Cdh23 (cadherin related 23 (otocadherin)): Cdh23<v-bus>/Cdh23<v-bus> PMID:9133426
- Celsr1 (cadherin, EGF LAG seven-pass G-type receptor 1): Celsr1<Crsh>/Celsr1<Crsh> PMID:12842012; Celsr1<Crsh>/Celsr1<+> PMID:12842012; Celsr1<Scy>/Celsr1<+> PMID:12842012; 1 more
- Ednrb (endothelin receptor type B): Ednrb<s-l>/Ednrb<s-l> PMID:6049665
- Fgfr1 (fibroblast growth factor receptor 1): Fgfr1<tm2Jrt>/Fgfr1<tm2Jrt> PMID:12194867; Fgfr1<tm6Jrt>/Fgfr1<tm6Jrt> PMID:12194867
- Fgfr2 (fibroblast growth factor receptor 2): Fgfr2<tm1.1Dsn>/Fgfr2<tm1.1Dsn> PMID:10934262
- Fgfr3 (fibroblast growth factor receptor 3): Fgfr3<tm1Dor>/Fgfr3<tm1Dor> PMID:17117437
- Gata3 (GATA binding protein 3): Gata3<tm1Gsv>/Gata3<tm1Gsv> PMID:11135239; Gata3<tm2Gsv>/Gata3<tm2Gsv> PMID:11135239
- Gbx2 (gastrulation brain homeobox 2): Gbx2<tm1.1Mrt>/Gbx2<tm1.1Mrt> PMID:15829521
- Hoxa1 (homeobox A1): Hoxa1<tm1Ipc>/Hoxa1<tm1Ipc> PMID:11528388
- Igf1r (insulin-like growth factor I receptor): Igf1r<tm2.1Arge>/Igf1r<tm2.1Arge> PMID:22159122
- Jag1 (jagged 1): Jag1<Slalom>/Jag1<+> PMID:11181574
- Kcne1 (potassium voltage-gated channel, Isk-related subfamily, member 1): Kcne1<tm1Sfh>/Kcne1<tm1Sfh> PMID:8982171
- Kcnq1 (potassium voltage-gated channel, subfamily Q, member 1): Kcnq1<tm1Kpfe>/Kcnq1<tm1Kpfe> PMID:11226272
- Mafb (MAF bZIP transcription factor B): Mafb<kr>/Mafb<kr> PMID:14207033
- Myo6 (myosin VI): Myo6<sv>/Myo6<sv> PMID:7493015
- Nr2f1 (nuclear receptor subfamily 2, group F, member 1): Nr2f1<tm1Mjts>/Nr2f1<tm1Mjts> PMID:16914494
- Ntrk2 (neurotrophic tyrosine kinase, receptor, type 2): Ntrk2<tm1Bbd>/Ntrk2<tm1Kln> PMID:12925599
- Ntrk3 (neurotrophic tyrosine kinase, receptor, type 3): Ntrk3<tm1Bbd>/Ntrk3<tm1Bbd> PMID:7588071
- Osbpl2 (oxysterol binding protein-like 2): Osbpl2<em1Cya>/Osbpl2<em1Cya> PMID:35041619
- Pax2 (paired box 2): Pax2<tm1Pgr>/Pax2<tm1Pgr> PMID:15242798
- Pcdh15 (protocadherin 15): Pcdh15<av-5J>/Pcdh15<av-5J> PMID:15811708; Pcdh15<av-6J>/Pcdh15<av-6J> PMID:16887306
- Pou4f3 (POU domain, class 4, transcription factor 3): Pou4f3<tm1Rsd>/Pou4f3<tm1Rsd> PMID:23150788
- Slc26a4 (solute carrier family 26, member 4): Slc26a4<loop>/Slc26a4<loop> PMID:24760582

Further genes annotated to more specific terms (191):
Hr, Hoxb2, Actb, Mcoln3, Rest, Bbs4, Fzd4, Eps8l2, Fgf20, Mctp1, Sun1, Sod1, Jag2, Wdpcp, Loxhd1, Tecta, Smpx, Lama2, Nptn, Mir96, Chrna9, Slc7a8, Myo7a, Ercc6, Chrna10,
Ucn, Col11a1, Grid1, Kcnq4, Slc7a14, Whrn, Slc12a6, Tmem43, Triobp, Klhl18, Grxcr1, Cachd1, Sox2, Espn, Alg10, Polg, Notch1, Ror2, Slc19a2, Psap, Ap1g1, rda, m12Anu, P2rx2, Actg1,
Cys1, Atp2b2, Clic5, Tmie, Atp6v1b1, Cacna1d, Ripor2, Nfkb1, Tomt, Cldn14, Hes1, Gabrb2, Cdkn1b, Dvl3, Adgrv1, Eya1, Slc44a2, Lrp6, Atoh1, Cdkn2d, Klc2, Ngfr, Casp3, Cldn11, Tshr,
Dchs1, pvt, Slc25a13, Six1, Scrib, Cdc14a, Barhl1, Apoe, Cldn9, Prickle1, Mpv17, Sec24b, Gsdme, Ercc1, Gas2, Bsn, Esr2, Srrm4, Slc1a3, Ptk7, Acan, Kcnj10, Ildr1, Cib2, Usp53,
Fscn2, Gpx1, Thra, Crsl, Fbxo2, Slc4a7, Slc17a8, Ndp, Hes5, Otof, Chd7, Myo3a, Ppip5k2, Pls1, Pknox2, Atp8b1, Gjb6, Thrb, Pou3f4, Elmod3, Slc26a5, Ush1c, Pdzd7, Kit, Pou1f1,
mix, Ush1g, Syne4, Slitrk6, Insc, Tprn, Elmod1, Ocm, Msrb3, Idua, Mkks, cir, Slc12a2, Emx2, Ercc8, Slc12a7, Nog, Kcnma1, Eps8, Grxcr2, Lhfpl5, Tmc1, Rdx, Wbp2, Cm,
Clrn1, Marveld2, Ptprq, Wfs1, S1pr2, Tmtc4, Bbs1, Scarb2, Synj2, Cobl, Pax8, Mif, Myo15a, Lrrn1, Gabra5, nmf118, Gy, Bdnf, Hgf, Gfi1, Ush2a, Strc, Gabrb3, Gpsm2, Naglu,
Cmah, Ror1, Calca, Tmprss3, Fat4, Lmx1a, Spry2, Vangl1, Cc2d2a, Tmem63b, Vangl2, Mks1, Espnl, Tub, Mitf, Map3k1

Phenotype: abnormal cochlear sensory epithelium morphology
any structural anomaly of the epithelial cell layer containing the sensory hair cells and their associated sensory nerve terminals
Identifier: MP:0003308
Synonyms: abnormal cochlear neuroepithelium; abnormal inner ear neuroepithelium
Parent terms: is a abnormal cochlea morphology
Child terms with annotated genes: abnormal cochlear hair cell morphology (210)
